Organism: Mus musculus
Source: Enrichr library MGI Mammalian Phenotype 2017
Set type: genes associated with a phenotype

Genes (106):
- Pak3 (p21 (RAC1) activated kinase 3)
- Arc (activity regulated cytoskeletal-associated protein)
- Rarb (retinoic acid receptor, beta)
- Ccdc88a (coiled coil domain containing 88A)
- Cdk5r1 (cyclin dependent kinase 5, regulatory subunit 1)
- Mbnl2 (muscleblind like splicing factor 2)
- Fyn (Fyn proto-oncogene, Src family tyrosine kinase)
- Atxn1 (ataxin 1)
- Usp14 (ubiquitin specific peptidase 14)
- Ptger2 (prostaglandin E receptor 2 (subtype EP2))
- Kif17 (kinesin family member 17)
- Camk2a (calcium/calmodulin-dependent protein kinase II alpha)
- Oprm1 (opioid receptor, mu 1)
- Lrp8 (low density lipoprotein receptor-related protein 8, apolipoprotein e receptor)
- Grin2a (glutamate receptor, ionotropic, NMDA2A (epsilon 1))
- Prkcg (protein kinase C, gamma)
- Thy1 (thymus cell antigen 1, theta)
- Ppp1r1a (protein phosphatase 1, regulatory inhibitor subunit 1A)
- Cnga2 (cyclic nucleotide gated channel alpha 2)
- Rasgrf1 (RAS protein-specific guanine nucleotide-releasing factor 1)
- Esr2 (estrogen receptor 2 (beta))
- Htr2c (5-hydroxytryptamine (serotonin) receptor 2C)
- Ube3a (ubiquitin protein ligase E3A)
- Mmp9 (matrix metallopeptidase 9)
- Snca (synuclein, alpha)
- B3gat1 (beta-1,3-glucuronyltransferase 1)
- Grik3 (glutamate receptor, ionotropic, kainate 3)
- Ncf1 (neutrophil cytosolic factor 1)
- Ksr1 (kinase suppressor of ras 1)
- Tnc (tenascin C)
- Sct (secretin)
- Pink1 (PTEN induced putative kinase 1)
- Trpv1 (transient receptor potential cation channel, subfamily V, member 1)
- Chst10 (carbohydrate sulfotransferase 10)
- Stx1a (syntaxin 1A (brain))
- Rims1 (regulating synaptic membrane exocytosis 1)
- Prkar1b (protein kinase, cAMP dependent regulatory, type I beta)
- Doc2a (double C2, alpha)
- Grn (granulin)
- Ctnnb1 (catenin beta 1)
- Mecp2 (methyl CpG binding protein 2)
- Epha4 (Eph receptor A4)
- Srr (serine racemase)
- Efna3 (ephrin A3)
- Grin2b (glutamate receptor, ionotropic, NMDA2B (epsilon 2))
- Arhgef6 (Rac/Cdc42 guanine nucleotide exchange factor 6)
- Dgke (diacylglycerol kinase, epsilon)
- Slc24a2 (solute carrier family 24 (sodium/potassium/calcium exchanger), member 2)
- Raver1 (ribonucleoprotein, PTB-binding 1)
- Gabbr1 (gamma-aminobutyric acid type B receptor subunit 1)
- Plat (plasminogen activator, tissue)
- Mapk9 (mitogen-activated protein kinase 9)
- Rock2 (Rho-associated coiled-coil containing protein kinase 2)
- Ntrk2 (neurotrophic tyrosine kinase, receptor, type 2)
- Trib2 (tribbles pseudokinase 2)
- Lepr (leptin receptor)
- Calb2 (calbindin 2)
- Synpo (synaptopodin)
- Grin1 (glutamate receptor, ionotropic, NMDA1 (zeta 1))
- Cacng8 (calcium channel, voltage-dependent, gamma subunit 8)
- St8sia4 (ST8 alpha-N-acetyl-neuraminide alpha-2,8-sialyltransferase 4)
- Grik2 (glutamate receptor, ionotropic, kainate 2 (beta 2))
- Bdnf (brain derived neurotrophic factor)
- App (amyloid beta precursor protein)
- Efnb3 (ephrin B3)
- Fmr1 (fragile X messenger ribonucleoprotein 1)
- Sp4 (trans-acting transcription factor 4)
- Ppp1r9a (protein phosphatase 1, regulatory subunit 9A)
- Camk2b (calcium/calmodulin-dependent protein kinase II, beta)
- Dpysl4 (dihydropyrimidinase-like 4)
- Vldlr (very low density lipoprotein receptor)
- Spred1 (sprouty protein with EVH-1 domain 1, related sequence)
- Gria1 (glutamate receptor, ionotropic, AMPA1 (alpha 1))
- Wwc1 (WW, C2 and coiled-coil domain containing 1)
- Cplx2 (complexin 2)
- Fzr1 (fizzy and cell division cycle 20 related 1)
- Akap5 (A kinase anchor protein 5)
- Adcyap1r1 (adenylate cyclase activating polypeptide 1 receptor 1)
- P2rx4 (purinergic receptor P2X, ligand-gated ion channel 4)
- Grm1 (glutamate receptor, metabotropic 1)
- Creb1 (cAMP responsive element binding protein 1)
- Dgkb (diacylglycerol kinase, beta)
- Trpc5 (transient receptor potential cation channel, subfamily C, member 5)
- Neto1 (neuropilin (NRP) and tolloid (TLL)-like 1)
- Grm5 (glutamate receptor, metabotropic 5)
- Prkacb (protein kinase, cAMP dependent, catalytic, beta)
- Shank3 (SH3 and multiple ankyrin repeat domains 3)
- Thrb (thyroid hormone receptor beta)
- Vdac1 (voltage-dependent anion channel 1)
- Shank2 (SH3 and multiple ankyrin repeat domains 2)
- Psap (prosaposin)
- Mapk3 (mitogen-activated protein kinase 3)
- Cacna1b (calcium channel, voltage-dependent, N type, alpha 1B subunit)
- Elfn1 (leucine rich repeat and fibronectin type III, extracellular 1)
- Pak1 (p21 (RAC1) activated kinase 1)
- Mapt (microtubule-associated protein tau)
- Atrx (ATRX, chromatin remodeler)
- Add2 (adducin 2)
- Kcnn2 (potassium intermediate/small conductance calcium-activated channel, subfamily N, member 2)
- Fgf14 (fibroblast growth factor 14)
- Cybb (cytochrome b-245, beta polypeptide)
- Itm2b (integral membrane protein 2B)
- Nrxn3 (neurexin III)
- Slc17a7 (solute carrier family 17 (sodium-dependent inorganic phosphate cotransporter), member 7)
- Serpine2 (serine (or cysteine) peptidase inhibitor, clade E, member 2)
- Disc1 (disrupted in schizophrenia 1)

Gene list: MP:0001473 reduced long term potentiation
